Organism: Homo sapiens
Source: Harmonizome dataset GWASdb SNP-Disease Associations
Set type: disease
Association: gene-disease associations by manual GWAS curation
Measurement: genetic association by data aggregation from genome-wide association and other genetic association studies

Genes (44):
HCP5, SNORD48, PARD3B, PSORS1C1, TNF, TNXB, OR12D3, POLR1H, RNF39, HCG18, DGKI, LOC100129636, SOX5, MICA, PSORS1C2, LOC100506371, RXRG, NOTCH4, TGFBRAP1, HCG9, DYRK1A, C1orf174, MICB, OCA2, HLA-B,
DOCK5, MYOM3, FER1L6, GALNT11, CDK6, ETV6, FOCAD, TGIF1, DERL1, GRAMD2B, FUT9, ARHGAP26, SEMA6A, CMPK2, SCHIP1, TYR, ELMO1, AMPH, PLXNC1

Set: acquired immunodeficiency syndrome
A Human immunodeficiency virus infectious disease that results_in reduction in the numbers of CD4-bearing helper T cells below 200 per µL of blood or 14% of all lymphocytes thereby rendering the subject highly vulnerable to life-threatening infections and cancers, has_material_basis_in Human immunodeficiency virus 1 or has_material_basis_in Human immunodeficiency virus 2, which are transmitted_by sexual contact, transmitted_by transfer of blood, semen, vaginal fluid, pre-ejaculate, or breast milk, transmitted_by congenital method, and transmitted_by contaminated needles. Opportunistic infections are common in people with AIDS. (Human Disease Ontology, DOID_635)
Link: http://jjwanglab.org/gwasdb/gwasdb2/gwasdb2/go_trait/DOID:635
